# monocarboxylic acid metabolic process

Organism: Mus musculus
Source: miEAA, miRPathDB GO Biological process mature

microRNAs (4):
- mmu-miR-2861
- mmu-miR-151-5p
- mmu-miR-1936
- mmu-miR-697
